Relations of Homo sapiens SLC4A11 in MSigDB transcription factor motif sets, through Pathway Commons

SLC4A11 has its expression controlled by BACH1; BACH2; FOXA1; HIF1A; JUN; MYC; NR1H4; TCF3; ZEB1.